# MP_ABNORMAL_EOSINOPHIL_MORPHOLOGY

Organism: Mus musculus
Source: MSigDB 2026.2.Mm, Mammalian Phenotype Ontology

any structural anomaly of the immature or mature forms of a granular leukocyte with a nucleus that usually has two lobes connected by one or more slender threads of chromatin, and cytoplasm containing coarse, round granules that are uniform in size and which can be stained by the dye eosin and is involved in clearance of parasitic infections and in allergic reactions

Members (246):
Itgb7, 3425401B19Rik, Elmod1, Tnfrsf1a, Ccr3, Itgb2, Cd209b, Ccl11, Irag1, Alg1, Epx, Tbk1, Pik3cg, Itgam, Ccr4, Wac, Eddm3b, Has1, Lcn12, Cimip2b, Brix1, Klhdc7b, Rnf19b, Emc4, Gnai2,
Trib1, Msn, Ikzf1, Nlgn3, Galr1, Fech, Npsr1, Il5ra, Fbxw8, Rel, Rab19, Rnf168, Pla2g10, Fbxl19, Bcl6, Riox2, Aars2, Tmem150b, Mpp1, Zc3hav1l, Adss2, Hck, Ang, Gcnt1, Apbb1ip,
Lgals3, Foxn1, Socs1, Elfn2, Otud6a, Rnf208, Selplg, Ppp2r1b, Mapkapk2, Spred1, Csf2rb, Galnt1, Fbxl18, Stat1, Blnk, Fancl, Nfatc2ip, Lyst, Pias1, Gnao1, Abcc5, Bnip1, Pla2g5, Pfkfb2, Itgal,
Fbxo28, Hapln3, Spata2, Ccr2, Hectd1, Marchf8, Il4, Ep300, Abcb1a, Treh, Adamts16, Cdc42ep5, Cog6, Nkg7, Hpse, Dach2, Bok, Il17b, Zftraf1, Zfp35, Zfp595, Nos2, Tyro3, Mmp9, Mif,
Foxp3, Fas, Tpcn2, C1ql3, Mir142, Prkdc, Lbp, Kiss1r, Il13ra1, Lbr, Impact, C3ar1, Mki67, Setx, Cd300a, Smc5, Timd2, Adgb, Auh, Bod1, Clic5, Ash1l, Man2b2, Relb, Bach2,
Il5, Rap1gap, Zswim1, Ptgdr2, Cd74, Tmem219, Pebp1, Map3k14, Nsg1, Clcn1, Dcaf15, Fut4, Il33, Kdm1a, Selp, Bmal1, Chic1, Ifi44, Siglecf, Sharpin, Ctse, Il4ra, Wfdc2, Plaat5, Kif5c,
Prg2, Tm7sf2, Gadd45a, Sik3, Lpin3, Acvr2a, Kcnip1, Herc1, Tnip1, Gigyf2, Morrbid, Ms4a4a, Babam1, Fbxo9, Acer1, Cebpe, Cxcr2, Hnrnpd, Lat, Tph2, Il21r, Ccdc198, Amelx, Fzd9, Itch,
Lif, Krt33b, Gata1, Lta, Abcg1, Slc3a1, Fzd1, Zfp474, C1qtnf7, Atp7b, Icam1, Gfi1b, Tmub2, Lrrk1, Sgce, Fcer1a, Myb, Dlgap2, Il17rb, Acsm1, Lair1, Nexmif, Rtraf, Ctu2, Csf3,
Cyth2, Clock, Ncoa5, Ncam2, Il1rl1, Zfp771, Rasal3, Slc35c1, Abhd10, Asah1, Ube2j2, Tcim, Dnal1, Ltb4r1, Il25, Thbs1, Atp5mg, Prkab2, Herc6, Il13, Tomm5, Col17a1, Cst7, Nos3, Bean1,
Cd34, Usp16, Il1r1, Pan2, Plcl2, Nedd1, Cish, Spns3, Macroh2a1, Herc4, Lyn, Kras, Saxo1, Rag1, Arhgef5, Bhlhe41, Btg1, Lepr, D030056L22Rik, Rgs4, C5ar2

Exact source: MP:0005061
